nuclear type mitochondrial complex I deficiency 5
Danio rerio, Alliance of Genome Resources disease annotations

A nuclear type mitochondrial complex I deficiency that has material basis in homozygous or compound heterozygous mutation in the NDUFS1 gene on chromosome 2q33.3.

Identifier: DOID:0112068
Synonyms: MC1DN5; NDUFS1-related condition
Parent terms: is a autosomal recessive disease; is a nuclear type mitochondrial complex I deficiency
Evidence codes: IEA electronic annotation

Associated genes (1):
- ndufs1 (NADH:ubiquinone oxidoreductase core subunit S1): implicated via orthology, IEA based on ND-75 (Dme), NDUFS1 (Hsa)
